tongue carcinoma
Mus musculus, Alliance of Genome Resources disease annotations

A tongue cancer that derives from epithelial cells that cover the surface of the tongue.

Identifier: DOID:0080641
Parent terms: is a carcinoma; is a tongue cancer
Evidence codes: IEA electronic annotation

Associated genes (1):
- Bub1b (BUB1B, mitotic checkpoint serine/threonine kinase): marker via orthology, IEA based on BUB1B (Hsa)
